GO term: apyrase activity
Species: Mus musculus
Database: Gene Ontology annotations
Description: Catalysis of the reaction: a ribonucleoside 5'-triphosphate + 2 H2O = a ribonucleoside 5'-phosphate + 2 phosphate. This reaction consists of two distinct successive phosphate-releasing steps, with NDPs as intermediates. Apyrases are active against both di- and triphosphate nucleotides (NDPs and NTPs) and hydrolyze NTPs to nucleotide monophosphates (NMPs).
Identifier: GO:0004050
Parent terms: is a pyrophosphatase activity
Aspect: molecular function
Evidence codes: IDA direct assay; IEA electronic annotation; ISO sequence orthology; ISS sequence or structural similarity

Genes annotated directly (4):
- Entpd1 (ectonucleoside triphosphate diphosphohydrolase 1): enables, IEA; ISS; ISO
- Entpd2 (ectonucleoside triphosphate diphosphohydrolase 2): enables, IDA PMID:18404504; IDA PMID:9624117; IEA; ISO
- Entpd3 (ectonucleoside triphosphate diphosphohydrolase 3): enables, IDA PMID:15130768; IEA; ISS; ISO
- Entpd8 (ectonucleoside triphosphate diphosphohydrolase 8): enables, IDA PMID:15122917; IEA; ISO
